Structure: integument
Species: Mus musculus
Database: Alliance of Genome Resources curated wild-type expression
Identifier: EMAPA:37504
Parent terms: part of integumental system
Child terms with annotated genes: dermis (324); epidermis (719); hypodermis (1)
Aspect: anatomical structure
Further genes annotated only to more specific terms: 873

Genes expressed here (1):
- Lef1 (lymphoid enhancer binding factor 1): (TS21, RNA in situ) PMID:22509524; (TS20, RNA in situ) PMID:22509524
